rRNA methylation
Escherichia coli K-12, Gene Ontology annotations

The posttranscriptional addition of methyl groups to specific residues in an rRNA molecule.

Identifier: GO:0031167
Parent terms: is a rRNA modification; is a RNA methylation
Child terms with annotated genes: rRNA 2'-O-methylation (1); rRNA base methylation (19)
Aspect: biological process
Evidence codes: IBA biological aspect of ancestor; IDA direct assay; IEA electronic annotation; IMP mutant phenotype

Genes annotated directly (7):
- rlmE (23S rRNA 2'-O-ribose U2552 methyltransferase): involved in, IBA
- rlmH (23S rRNA m(3)psi1915 methyltransferase): involved in, IMP PMID:18755835; IDA PMID:18755836; IEA
- rlmI (23S rRNA m(5)C1962 methyltransferase): involved in, IDA PMID:18786544; IEA
- rlmL (fused 23S rRNA m(2)G2445 methyltransferase and 23S rRNA m(7)G2069 methyltransferase): involved in, IDA PMID:17010378; IEA
- rsmA (16S rRNA (A(1518)/A(1519))-N(6)-dimethyltransferase): involved in, IBA
- rsmC (16S rRNA m(2)G1207 methyltransferase): involved in, IDA PMID:9873033; IEA
- rsmJ (16S rRNA m(2)G1516 methyltransferase): involved in, IDA PMID:22079366; IEA

Genes annotated directly: involved in, IEA (7):
rlmC rlmD rlmG rsmB rsmD rsmF rsmI

Further genes annotated to more specific terms (8):
rlmF, rsmG, rlmB, rsmE, rlmA, rlmN, rlmJ, rsmH
